Organism: Homo sapiens
Source: Harmonizome dataset DisGeNET Gene-Disease Associations
Set type: disease
Association: gene-disease associations curated from genetic association studies
Measurement: genetic association by data aggregation from genome-wide association and other genetic association studies

Genes (222):
AAAS, AARS1, AARS2, ACD, ACE, ACTB, ACTG1, AFG2A, AHNAK2, AIFM1, APCDD1, APOA2, APP, ARHGEF10, ARHGEF2, ARSA, ATP1A1, ATP7A, BAG1, BAG3, BCL2L11, BSCL2, BUD31, CADM4, CANX,
CBLL2, CCL2, CD44, CDC42, CFAP276, CHCHD2, CNTF, COX10, COX6A1, CSF1, CTDP1, CUX1, DCPS, DCTN2, DES, DGAT2, DHTKD1, DMPK, DNAJB2, DNM1, DNM2, DRP2, DSCAM, DYNC1H1, EEF1A1,
EGFR, EGR2, EMP2, EMP3, ERBB2, ERBB3, FBLN5, FGD4, FIG4, FUS, FXN, GAN, GARS1, GART, GBA1, GDAP1, GJB1, GJB2, GJB3, GNB4, GOT2, GSTK1, GSTT2, GSTT2B, HADHB,
HARS1, HARS2, HCLS1, HDAC6, HINT1, HK1, HOXD10, HSPA4, HSPB1, HSPB2, HSPB3, HSPB8, IGHMBP2, IL17B, IL2RB, IL6, INF2, IQSEC2, ITGA6, JPH1, KARS1, KHSRP, KIF1B, KIF20A, KIF5A,
LCAT, LITAF, LMNA, LPAR1, LRIG3, LRSAM1, MAD2L1BP, MAG, MARCHF8, MARS1, MBP, MCM3AP, MDM2, MED25, MFN1, MFN2, MLXIP, MME, MORC2, MPZ, MT-ATP6, MTM1, MTMR1, MTMR2, MUL1,
MYCN, MYLIP, MYO15A, MYO1A, NAGLU, NDRG1, NEDD4, NEFH, NEFL, NGF, NGFR, NRG1, NRG2, NRP1, NTF3, PDK3, PER2, PFN2, PGK1, PGM1, PGR, PLEK, PLEKHG5, PLEKHM3, PMP2,
PMP22, PNKP, POLG, PRB4, PRKN, PRNP, PRPS1, PRX, PSIP1, PXMP2, RAB11A, RAB18, RAB7A, RAB7B, RAI1, REN, RER1, RFC1, RNMT, ROM1, SACS, SBF1, SBF2, SCARB2, SCN2B,
SCO2, SERPINC1, SETX, SGCA, SH3TC2, SIGLEC7, SIPA1L2, SLA2, SLC12A6, SLC25A46, SLC2A4RG, SLCO6A1, SLURP1, SMN1, SMN2, SNRPN, SNURF, SOD1, SORT1, SOX10, SPARC, SPG11, SPTLC1, SPTLC2, SRY,
STMN1, SURF1, SYVN1, TARDBP, TCF3, TEKT3, TFG, TNF, TNFRSF1B, TOMM40, TRIM2, TRPV4, TSG101, TTN, TTR, TUBA1B, VAC14, VCP, WARS1, WASHC5, YARS1, YARS2

Set: Charcot-Marie-Tooth Disease
Link: https://www.disgenet.org/browser/0/1/0/C1832274
